Organism: Mus musculus
Source: miEAA, miRBase Family precursor

microRNAs (3):
mmu-mir-135a-1, mmu-mir-135a-2, mmu-mir-135b

microRNA set: mir-135
